# autosomal dominant nocturnal frontal lobe epilepsy 5

Organism: Rattus norvegicus
Source: Alliance of Genome Resources disease annotations
Evidence codes: IEA electronic annotation

An autosomal dominant nocturnal frontal lobe epilepsy that has material basis in heterozygous mutation in the KCNT1 gene on chromosome 9q34.

Associated genes (1):
- Kcnt1 (potassium sodium-activated channel subfamily T member 1): implicated via orthology, IEA based on KCNT1 (Hsa)

Identifier: DOID:0060686
Synonyms: ENFL5; Epilepsy, Nocturnal Frontal Lobe, 5; Epilepsy, Nocturnal Frontal Lobe, Type 5
Parent terms: is a autosomal dominant nocturnal frontal lobe epilepsy
